Organism: Mus musculus
Source: miEAA, GO Annotations indirect mature

microRNAs (9):
- mmu-miR-129-5p
- mmu-miR-1897-5p
- mmu-miR-27a-3p
- mmu-miR-362-5p
- mmu-miR-378b
- mmu-miR-501-5p
- mmu-miR-541-5p
- mmu-miR-687
- mmu-miR-9-5p

microRNA set: negative regulation of Wnt signaling pathway involved in heart development (GO:0003308)
